Organism: Caenorhabditis elegans
Source: WormBase anatomy annotations

Genes expressed here (5):
- cki-1 (Cyclin-dependent kinase inhibitor 1): WBPaper00003201
- ceh-6 (Homeobox protein ceh-6): WBPaper00004617
- nlp-26 (Neuropeptide-Like Protein): WBPaper00059670
- pig-1 (Maternal embryonic leucine zipper kinase): uncertain, WBPaper00027680
- ref-2 (Zinc finger transcription factor ref-2): WBPaper00005355

Structure: P3.a
descendent cell of P3, anterior
Identifier: WBbt:0006879
Parent terms: is a post-embryonic cell
